Organism: Danio rerio
Source: Gene Ontology annotations
Aspect: cellular component
Evidence codes: IBA biological aspect of ancestor; IEA electronic annotation

Genes annotated directly (4):
- sntb2 (syntrophin, beta 2): part of, IBA
- sntg1 (syntrophin, gamma 1): part of, IBA
- sspn (sarcospan (Kras oncogene-associated gene)): part of, IEA
- dmd (dystrophin): part of, IBA

Further genes annotated to more specific terms (5):
- sgca (sarcoglycan, alpha)
- sgcd
- sgce (sarcoglycan, epsilon)
- sgcg (sarcoglycan, gamma)
- sntg2 (syntrophin, gamma 2)

GO term: dystrophin-associated glycoprotein complex
A multiprotein complex that forms a strong mechanical link between the cytoskeleton and extracellular matrix; typical of, but not confined to, muscle cells. The complex is composed of transmembrane, cytoplasmic, and extracellular proteins, including dystrophin, sarcoglycans, dystroglycan, dystrobrevins, syntrophins, sarcospan, caveolin-3, and NO synthase.
Identifier: GO:0016010
Synonyms: DGC; dystrophin glycoprotein complex
Parent terms: is a glycoprotein complex; is a plasma membrane protein complex
Child terms with annotated genes: dystroglycan complex (4); syntrophin complex (2)
